Gene list: Congenital muscular dystrophy
Species: Homo sapiens
Database: Enrichr library Jensen DISEASES
Set type: genes associated with a disease
Resource: http://diseases.jensenlab.org/

Genes (18):
B3GALNT2, B3GNT1, CRPPA, DPM2, DPM3, FKRP, FKTN, GMPPB, ITGA7, LAMA2, LARGE1, LMNA, POMGNT1, POMGNT2, POMK, POMT1, POMT2, RXYLT1
